increased thymoma incidence
Mus musculus, Mouse Genome Informatics, Mammalian Phenotype annotations of single-gene genotypes

greater than the expected number of a malignant neoplasm originating from the epithelial cells of the thymus, occurring in a specific population in a given time period; thymoma is an uncommon tumor linked with myasthenia gravis and other autoimmune diseases

Identifier: MP:0014127
Parent terms: is a increased hemolymphoid system tumor incidence

Genes whose perturbation gives this phenotype (3):
- Atm (ataxia telangiectasia mutated): Atm<tm1Led>/Atm<tm1Led> PMID:8917548; Atm<tm2.1Mfgc>/Atm<tm2.1Mfgc> PMID:34723800
- Htatip2 (HIV-1 Tat interactive protein 2): Htatip2<tm1Hx>/Htatip2<+> PMID:14695192
- Mcm2 (minichromosome maintenance complex component 2): Mcm2<tm1(cre/ERT2)Scpr>/Mcm2<tm1(cre/ERT2)Scpr> PMID:17717065
